# phosphatidylethanolamine biosynthesis II

Organism: Saccharomyces cerevisiae
Source: YeastCyc, ConsensusPathDB

Genes (2):
ECT1 EKI1
